Gene set: Bilirubin
Species: Homo sapiens
Database: Enrichr library PhenGenI Association 2021
Set type: genes mapped to variants associated with a trait
Resource: https://www.ncbi.nlm.nih.gov/gap/phegeni

Genes (190):
ADARB2-AS1, ADGRL2, AKAP7, ANKRD50, ANO3, ARF4P5, ARG1, ARHGEF7, ARL2BPP5, ARMC9, BTBD16, BTF3L4P3, CACHD1, CACNA1C, CAMK4, CAMTA1, CDC14C, CDCA7L, CDH8, CDH9, CFAP45, CICP18, CICP5, CPNE5, CSMD3,
CYB5AP5, DAPK1, DCDC2C, DCHS2, DGKD, DLGAP1, DNAJC19P9, DUSP22, EBF2, EEF1A1P37, EEF1A1P6, EPCIP, EPCIP-AS1, EPHA4, ERCC4, EXT1, FAT4, FBXO28, FBXO8, FMNL2, FREM2, FRMD6, GABRG2, GOLPH3L, GRIN2A,
GSN, H1-6, H2BC4, HBZ, HBZP1, HGF, HLA-DOA, HLA-DPA1, HNRNPA1P24, IGSF9, IL6, JUN-DT, KCNMA1, KIRREL3, KLF9, KLHL1, KRCC1, KRT8P28, LARP7P4, LGMNP1, LHFPL3, LINC00351, LINC00520, LINC00640, LINC00700,
LINC00871, LINC00877, LINC01533, LINC02872, LINC03041, LOC102723324, LOC401478, LOC643339, LPXN, LRRC4C, LRRTM1, MAGI1, MAPRE1P1, MARCKS, MDGA2, MGAT4D, MIR3616, MIR3688-2, MIR3924, MIR4268, MIR4417, MIR4689, MROH2A, MRPS16P1, MRPS35P3,
MSNP1, MSR1, MTCL1, MTND2P7, MTND4P25, MTND5P3, NBPF18P, NFATC4, NFYAP1, NPM1P48, NT5C3AP1, NUP98, OBSCN, OLIG3, OR5B12, OR5B21, OR7K1P, ORC5, ORMDL1, OSTM1, OSTM1-AS1, PELI2, PIK3CG, PIK3R3, PITPNC1,
PLA2R1, PPP2R2A, PRKAR2B, PROK2, QRFP, RAB14, RANP6, RAPGEF5, RBFOX1, RFX3, RGPD2, RNA5SP144, RNA5SP471, RNU6-14P, RPL21P17, RPL21P67, RPL23AP39, RPL30P8, RPL32P19, RPL32P9, RPL36AP40, RPL37P17, RPS14P7, RPS27AP11, RPSAP10,
RPSAP35, RUNX1, RYR3, S100A10, SEMA3C, SLC1A6, SLC26A7, SLC67A1, SLCO1B1, SLCO1B3, SLCO1B7, ST13P20, ST3GAL1, STK10, TDRP, THEM4, TKTL1, TMEM132D, TMX1, TNIP1, TRIM44, TRPM3, TRPM8, TSPAN1, UBE2U,
UGT1A1, UGT1A10, UGT1A3, UGT1A4, UGT1A5, UGT1A6, UGT1A7, UGT1A8, UGT1A9, USP40, VWA5B1, VWC2, WAC-AS1, ZMYND8, ZNF385D
